microRNA set: mir-4509
Species: Homo sapiens
Database: miEAA, miRBase Family precursor

microRNAs (3):
hsa-mir-4509-1, hsa-mir-4509-2, hsa-mir-4509-3
